Organism: Homo sapiens
Source: miEAA, GO Annotations indirect mature

microRNAs (53):
hsa-miR-26b-5p, hsa-miR-6516-5p, hsa-miR-133a-3p, hsa-miR-3187-3p, hsa-miR-208b-3p, hsa-miR-92b-3p, hsa-miR-92a-3p, hsa-miR-4438, hsa-miR-522-3p, hsa-miR-455-3p, hsa-miR-451b, hsa-miR-6872-3p, hsa-miR-208a-3p, hsa-miR-7703, hsa-miR-25-3p, hsa-miR-6516-3p, hsa-miR-363-3p, hsa-miR-4469, hsa-miR-6512-5p, hsa-miR-4325, hsa-miR-499a-5p, hsa-miR-145-5p, hsa-miR-3190-5p, hsa-miR-335-5p, hsa-miR-8064,
hsa-miR-32-5p, hsa-miR-377-3p, hsa-miR-1-3p, hsa-miR-34a-5p, hsa-miR-4529-5p, hsa-miR-8485, hsa-miR-4495, hsa-miR-155-5p, hsa-miR-6499-3p, hsa-miR-203a-3p, hsa-miR-367-3p, hsa-miR-224-3p, hsa-miR-215-5p, hsa-miR-7151-3p, hsa-miR-4696, hsa-miR-124-3p, hsa-miR-4432, hsa-miR-448, hsa-miR-193b-3p, hsa-miR-3658, hsa-miR-6807-5p, hsa-miR-7856-5p, hsa-miR-455-5p, hsa-miR-3613-5p, hsa-miR-342-3p,
hsa-miR-661, hsa-miR-192-5p, hsa-miR-3116

microRNA set: intestinal absorption (GO:0050892)
